# HALOPERIDOL

Organism: Homo sapiens
Source: Probes & Drugs

Targets (112):
- ABCB1 (ATP binding cassette subfamily B member 1): biochemical pActivity 5.99
- ABCB11 (ATP binding cassette subfamily B member 11): biochemical pActivity 4.64
- ADCY1 (adenylate cyclase 1): biochemical pActivity 5.64
- ADCY2 (adenylate cyclase 2): biochemical pActivity 5.64
- ADCY3 (adenylate cyclase 3): biochemical pActivity 5.64
- ADCY4 (adenylate cyclase 4): biochemical pActivity 5.64
- ADCY5 (adenylate cyclase 5): biochemical pActivity 5.64
- ADCY6 (adenylate cyclase 6): biochemical pActivity 5.64
- ADCY8 (adenylate cyclase 8): biochemical pActivity 5.64
- ADRA1A (adrenoceptor alpha 1A): biochemical pActivity 7.72
- ADRA1B (adrenoceptor alpha 1B): biochemical pActivity 7.72
- ADRA1D (adrenoceptor alpha 1D): biochemical pActivity 7.72
- ADRA2A (adrenoceptor alpha 2A): biochemical pActivity 7.72
- ADRA2B (adrenoceptor alpha 2B): biochemical pActivity 7.72
- ADRA2C (adrenoceptor alpha 2C): biochemical pActivity 7.72
- ADRB2 (adrenoceptor beta 2): biochemical pActivity 4.75
- ADRB3 (adrenoceptor beta 3): biochemical pActivity 4.96
- AGTR1 (angiotensin II receptor type 1): biochemical pActivity 4.62
- ALB (albumin): biochemical pActivity 4.01
- ALOX15 (arachidonate 15-lipoxygenase): biochemical pActivity 4.6
- AP2S1 (adaptor related protein complex 2 subunit sigma 1): biochemical pActivity 7.62
- ARRB1 (arrestin beta 1): biochemical pActivity 6.0
- CACNA1C (calcium voltage-gated channel subunit alpha1 C): biochemical pActivity 5.85; cellular pActivity 5.06
- CACNA1D (calcium voltage-gated channel subunit alpha1 D): biochemical pActivity 5.77; cellular pActivity 5.89
- CACNA1F (calcium voltage-gated channel subunit alpha1 F): biochemical pActivity 5.77; cellular pActivity 5.89
- CACNA1S (calcium voltage-gated channel subunit alpha1 S): biochemical pActivity 5.77; cellular pActivity 5.89
- CCK (cholecystokinin): biochemical pActivity 6.0
- CCKBR (cholecystokinin B receptor): biochemical pActivity 6.0
- CHRM1 (cholinergic receptor muscarinic 1): biochemical pActivity 5.33
- CHRM2 (cholinergic receptor muscarinic 2): biochemical pActivity 5.05
- CHRM3 (cholinergic receptor muscarinic 3): biochemical pActivity 5.33
- CHRM4 (cholinergic receptor muscarinic 4): biochemical pActivity 5.33
- CHRM5 (cholinergic receptor muscarinic 5): biochemical pActivity 5.33
- CYP1A2 (cytochrome P450 family 1 subfamily A member 2): biochemical pActivity 4.5
- CYP2C19 (cytochrome P450 family 2 subfamily C member 19): biochemical pActivity 5.54
- CYP2D6 (cytochrome P450 family 2 subfamily D member 6 (gene/pseudogene)): biochemical pActivity 5.25
- CYP2J2 (cytochrome P450 family 2 subfamily J member 2): biochemical pActivity 5.33
- CYP3A4 (cytochrome P450 family 3 subfamily A member 4): biochemical pActivity 5.2
- CYSLTR1 (cysteinyl leukotriene receptor 1): biochemical pActivity 6.0
- DRD1 (dopamine receptor D1): antagonist; biochemical pActivity 7.9; cellular pActivity 7.11
- DRD2 (dopamine receptor D2): antagonist; biochemical pActivity 8.1; cellular pActivity 8.71
- DRD3 (dopamine receptor D3): inverse agonist, antagonist; biochemical pActivity 8.05; cellular pActivity 8.24
- DRD4 (dopamine receptor D4): antagonist; biochemical pActivity 8.75; cellular pActivity 8.3
- DRD5 (dopamine receptor D5): biochemical pActivity 8.3
- EBP (EBP cholestenol delta-isomerase): biochemical pActivity 6.72
- EIS: biochemical pActivity 6.41
- ERVW-4 (endogenous retrovirus group W member 4): biochemical pActivity 7.0
- GABRA1 (gamma-aminobutyric acid type A receptor subunit alpha1): biochemical pActivity 6.0
- GHSR (growth hormone secretagogue receptor): biochemical pActivity 4.85
- GRIN1 (glutamate ionotropic receptor NMDA type subunit 1): biochemical pActivity 8.1
- GRIN2B (glutamate ionotropic receptor NMDA type subunit 2B): antagonist; cellular pActivity 7.89
- H1-0 (H1.0 linker histone): biochemical pActivity 6.11
- HRH1 (histamine receptor H1): antagonist; biochemical pActivity 5.9; cellular pActivity 6.02
- HRH2 (histamine receptor H2): biochemical pActivity 6.93; cellular pActivity 5.94
- HTR1A (5-hydroxytryptamine receptor 1A): antagonist; biochemical pActivity 5.75; cellular pActivity 5.9
- HTR1B (5-hydroxytryptamine receptor 1B): biochemical pActivity 6.56
- HTR1D (5-hydroxytryptamine receptor 1D): antagonist; biochemical pActivity 6.6
- HTR1E (5-hydroxytryptamine receptor 1E): biochemical pActivity 5.3
- HTR1F (5-hydroxytryptamine receptor 1F): biochemical pActivity 5.3
- HTR2A (5-hydroxytryptamine receptor 2A): biochemical pActivity 7.7
- HTR2B (5-hydroxytryptamine receptor 2B): biochemical pActivity 7.7
- HTR2C (5-hydroxytryptamine receptor 2C): biochemical pActivity 7.7
- HTR3A (5-hydroxytryptamine receptor 3A): biochemical pActivity 6.9
- HTR5A (5-hydroxytryptamine receptor 5A): biochemical pActivity 4.98
- HTR6 (5-hydroxytryptamine receptor 6): antagonist; biochemical pActivity 5.22; cellular pActivity 5.96
- HTR7 (5-hydroxytryptamine receptor 7): antagonist; biochemical pActivity 6.45; cellular pActivity 6.44
- KCNH1 (potassium voltage-gated channel subfamily H member 1): blocker; biochemical pActivity 6.2
- KCNH2 (potassium voltage-gated channel subfamily H member 2): biochemical pActivity 7.56; cellular pActivity 6.78
- KCNH6 (potassium voltage-gated channel subfamily H member 6): biochemical pActivity 9.3
- KCNJ6 (potassium inwardly rectifying channel subfamily J member 6): antagonist; biochemical pActivity 4.1
- KCNK2 (potassium two pore domain channel subfamily K member 2): cellular pActivity 5.5
- KMT2A (lysine methyltransferase 2A): biochemical pActivity 4.45
- LEF: biochemical pActivity 4.75
- MC3R (melanocortin 3 receptor): biochemical pActivity 4.61
- MC4R (melanocortin 4 receptor): biochemical pActivity 4.68
- MCHR1 (melanin concentrating hormone receptor 1): inhibitor
- MEN1 (menin 1): biochemical pActivity 4.45
- MTOR (mechanistic target of rapamycin kinase): cellular pActivity 4.63
- NFKB1 (nuclear factor kappa B subunit 1): biochemical pActivity 6.55
- NISCH (nischarin): biochemical pActivity 6.3
- NTS (neurotensin): biochemical pActivity 6.0
- OPRD1 (opioid receptor delta 1): biochemical pActivity 5.58
- OPRK1 (opioid receptor kappa 1): biochemical pActivity 5.58
- OPRM1 (opioid receptor mu 1): biochemical pActivity 5.66; cellular pActivity 5.8
- PLAUR (plasminogen activator, urokinase receptor): biochemical pActivity 4.38
- PMP22 (peripheral myelin protein 22): biochemical pActivity 4.22
- PTGS1 (prostaglandin-endoperoxide synthase 1): biochemical pActivity 5.0
- PTGS2 (prostaglandin-endoperoxide synthase 2): biochemical pActivity 5.15
- RORC (RAR related orphan receptor C): biochemical pActivity 4.45
- SCN10A (sodium voltage-gated channel alpha subunit 10): biochemical pActivity 5.93
- SCN11A (sodium voltage-gated channel alpha subunit 11): biochemical pActivity 5.16
- SCN1A (sodium voltage-gated channel alpha subunit 1): biochemical pActivity 5.92
- SCN2A (sodium voltage-gated channel alpha subunit 2): biochemical pActivity 5.92
- SCN3A (sodium voltage-gated channel alpha subunit 3): biochemical pActivity 5.92
- SCN4A (sodium voltage-gated channel alpha subunit 4): biochemical pActivity 5.16
- SCN5A (sodium voltage-gated channel alpha subunit 5): biochemical pActivity 5.16
- SCN7A (sodium voltage-gated channel alpha subunit 7): biochemical pActivity 5.16
- SCN8A (sodium voltage-gated channel alpha subunit 8): biochemical pActivity 5.16
- SCN9A (sodium voltage-gated channel alpha subunit 9): biochemical pActivity 5.16
- SIGMAR1 (sigma receptor chaperone 1): antagonist; biochemical pActivity 8.6; cellular pActivity 8.15
- SLC18A2 (solute carrier family 18 member A2): inhibitor; biochemical pActivity 7.13
- SLC18A3 (solute carrier family 18 member A3): cellular pActivity 6.41
- SLC6A2 (solute carrier family 6 member 2): biochemical pActivity 5.26
- SLC6A3 (solute carrier family 6 member 3): biochemical pActivity 5.1
- SLC6A4 (solute carrier family 6 member 4): biochemical pActivity 5.75; cellular pActivity 5.61
- TAC1 (tachykinin precursor 1): biochemical pActivity 6.0
- TACR1 (tachykinin receptor 1): biochemical pActivity 5.09
- TAS2R10 (taste 2 receptor member 10): agonist
- TBXA2R (thromboxane A2 receptor): biochemical pActivity 6.0
- THPO (thrombopoietin): biochemical pActivity 5.2
- TMEM97 (transmembrane protein 97): biochemical pActivity 7.7; cellular pActivity 7.51
- ZNF664 (zinc finger protein 664): biochemical pActivity 8.18
